Organism: Aspergillus nidulans FGSC A4
Source: Gene Ontology annotations
Aspect: molecular function
Evidence codes: IBA biological aspect of ancestor; IEA electronic annotation

Genes annotated directly (1):
- ANIA_04464 (purine biosynthesis protein purH): enables, IBA; IEA

GO term: IMP cyclohydrolase activity
Catalysis of the reaction: IMP + H2O = 5-formamido-1-(5-phosphoribosyl)imidazole-4-carboxamide.
Identifier: GO:0003937
Parent terms: is a cyclohydrolase activity
